Set: CRP
Species: Homo sapiens
Database: Harmonizome dataset Pathway Commons Protein-Protein Interactions
Description: C-reactive protein, pentraxin-related. The protein encoded by this gene belongs to the pentaxin family. It is involved in several host defense related functions based on its ability to recognize foreign pathogens and damaged cells of the host and to initiate their elimination by interacting with humoral and cellular effector systems in the blood. Consequently, the level of this protein in plasma increases greatly during acute phase response to tissue injury, infection, or other inflammatory stimuli. [provided by RefSeq, Sep 2009] (NCBI Entrez Gene Database, 1401)
Link: http://www.ncbi.nlm.nih.gov/gene/1401
Set type: interacting protein
Association: protein-protein associations from low-throughput or high-throughput protein-protein interaction data
Measurement: association by data aggregation

Genes (39):
FCGR2C, RPL13A, C1QA, HNF1A, IGLC6, IGHG2, C1S, FCN2, CFH, IGLC3, IGHG3, ONECUT1, IGKV1-5, H1-1, H2AC20, IGHG4, FN1, FCGR1A, FCGR2B, GLUD1, H2AC13, MAPK1, C1QC, SNRNP70, C1R,
GP6, IGKC, IGHG1, LAMC3, FCGR2A, IGLC1, IGLC2, LEP, MAPK3, ESS2, IGKV4-1, C1QB, APCS, HNF4A
